# Notch signaling pathway Homo sapiens P00045

Organism: Homo sapiens
Source: Enrichr library Panther 2016
Set type: genes taking part in a curated pathway
Resource: http://www.pantherdb.org/pathway/

Genes (38):
NCSTN, NCOR2, NOTCH4, HEY2, NUMB, MAML1, PSEN2, NOTCH3, LNX2, FBXW7, APH1A, CIRSR, POFUT1, HES2, HEYL, NEURL1, NOTCH2, LNX1, HELT, HES5, PSEN1, RBPJ, ADAM17, HEY1, RBPJL,
JAG2, LFNG, NEURL2, DLL4, NEURL4, MFNG, DLL3, HES1, NOTCH1, JAG1, APH1B, DLK1, HES4
